# TG(18:1(11Z)/22:5(4Z,7Z,10Z,13Z,16Z)/18:4(6Z,9Z,12Z,15Z))

Organism: Homo sapiens
Source: Harmonizome dataset HMDB Metabolites of Enzymes
Set type: metabolite
Association: protein-metabolite associations by manual literature curation
Measurement: association by literature curation

Genes (34):
- DGAT1 (diacylglycerol O-acyltransferase 1)
- PNLIPRP1 (pancreatic lipase related protein 1)
- APOE (apolipoprotein E)
- CPT1B (carnitine palmitoyltransferase 1B)
- CPT2 (carnitine palmitoyltransferase 2)
- APOB (apolipoprotein B)
- LPL (lipoprotein lipase)
- MOGAT2 (monoacylglycerol O-acyltransferase 2)
- MOGAT3 (monoacylglycerol O-acyltransferase 3)
- LIPG (lipase G, endothelial type)
- LIPA (lipase A, lysosomal acid type)
- CPT1A (carnitine palmitoyltransferase 1A)
- PLB1 (phospholipase B1)
- DGAT2 (diacylglycerol O-acyltransferase 2)
- LIPF (lipase F, gastric type)
- PNPLA4 (patatin like domain 4, phospholipase and triacylglycerol lipase)
- PNLIP (pancreatic lipase)
- CES1 (carboxylesterase 1)
- PNPLA3 (patatin like domain 3, 1-acylglycerol-3-phosphate O-acyltransferase)
- APOC3 (apolipoprotein C3)
- LIPC (lipase C, hepatic type)
- MTTP (microsomal triglyceride transfer protein)
- CEL (carboxyl ester lipase)
- MOGAT1 (monoacylglycerol O-acyltransferase 1)
- APOA1 (apolipoprotein A1)
- PNLIPRP2 (pancreatic lipase related protein 2 (gene/pseudogene))
- APOA5 (apolipoprotein A5)
- SLC27A1 (solute carrier family 27 member 1)
- CETP (cholesteryl ester transfer protein)
- P4HB (prolyl 4-hydroxylase subunit beta)
- MGLL (monoglyceride lipase)
- LIPE (lipase E, hormone sensitive type)
- APOA4 (apolipoprotein A4)
- CD36 (CD36 molecule (CD36 blood group))

Link: http://www.hmdb.ca/metabolites/HMDB49549
